# CDK9 (cyclin dependent kinase 9)

Organism: Homo sapiens
Source: KEA3, The Kinase Library library
Content: substrates predicted from peptide-array kinase motifs

Predicted substrates (708):
SRP72, KMT2B, PLD2, NSD1, RB1, CDCA5, CROCC, SYDE1, FHIP1B, RBL2, AUTS2, CDK11B, AMPH, RABEPK, PKMYT1, BUD13, ARID3A, U2AF2, PLEKHA5, SON, EFNB2, TBKBP1, EXO1, SCAF11, STK11IP,
AJM1, GPRIN3, SNX17, ANO2, IQCC, FBF1, DPM1, SOX17, ESYT3, KIF1C, DNM1, SAMD1, B9D1, CRYBG1, TJAP1, STRN4, NPAT, PLPP6, SHROOM2, FOSL2, RHBDF1, SRRM1, PLEKHA4, HOXA3, SHANK3,
CTNNBL1, DGKQ, TLE4, SLBP, TET3, TPRG1L, RPAP1, SIAH2, NPRL3, CENPA, PPP1R16A, TLE1, CDKL5, REXO1, ARHGAP30, HNF1B, SCX, TMED8, MAP1A, BRME1, EIF4E2, BRD4, TMIGD2, KIF5B, CNOT2,
CDK11A, TAF4, AMER1, NCOA1, SETD2, MAST4, HOXA4, AHCTF1, RUSC2, KAT6B, NR4A1, ABL1, TMEM94, NUP210, PROB1, CLDN11, RASAL2, ANAPC1, SMG1, TERF1, SIK1, TBX2, MCC, SPEG, CCDC6,
SCAF1, EN1, PDXDC1, TENT4A, PRR36, PRKAA2, RANBP10, RUNX1, LARP4, RBM8A, SIK3, CNOT12, TJP3, ESYT2, TMEM40, RGL2, SQSTM1, CBX6, TNFRSF1A, CEP131, LYSMD1, NKX2-4, CIC, BAG3, RPS6KB1,
TRPC6, CYP21A2, ABLIM3, EMSY, TFCP2, ZNF148, EP300, GAS2L3, CASP7, SENP3, DNPEP, REPS2, CCDC61, RASIP1, CEP112, HNRNPD, TNRC6A, RPAIN, CAMSAP3, FGD4, LBR, MAST1, SF3B1, BRF1, BRSK1,
STOX2, KIAA1958, FNIP1, ATAD2, CBARP, RCC1, FLNB, RPS6KB2, OSBPL6, ABLIM1, YTHDC1, FADD, SYNJ2, RIF1, HEPACAM, PRKAG2, PRP4K, FOXK2, RTTN, USP30, IL1RAP, KCNAB2, CDT1, IWS1, RNF123,
RSL1D1, BTBD7, RAD54L2, MAST3, SORBS3, RPS6KA4, YIF1B, AFAP1, CD33, CT83, FAM117B, EPS8L3, RAI1, DNM3, AHDC1, BEST3, ISL2, NFIC, KIAA1671, NFRKB, CCNO, GORASP1, CCDC8, CC2D1A, BCLAF3,
IRS4, PPP2R3A, FOXP1, TANC2, MYCN, TRAK2, CSTPP1, PHLDB1, ZNF687, CRTC1, ARHGEF5, URGCP-MRPS24, PABIR2, HOXD9, NECAB2, TPST2, ITPKB, ARHGEF40, PTK2, TTC28, BCL9, MYCBP2, TBC1D10B, ZNF106, RERE,
TTN, KCTD2, IQSEC1, TPX2, CDK5RAP2, ELL, EGLN1, OIP5, SLX4, LSM14B, ANKRD11, ZC3H18, RAB11FIP2, ABI2, NOLC1, SMTN, NAPRT, BTBD10, FAM110A, USP42, NFIX, COL14A1, MSL1, TP53BP1, COL9A2,
SRSF10, PABIR1, PWWP3A, TEPSIN, WNK3, SOX10, CRY2, LRPPRC, GAS2L1, FAM120A, PITPNM2, MKI67, LMTK1, CAMSAP1, MTCL1, GLIS3, CHMP7, SAMD4B, EPN3, ZDHHC5, ITPRID2, LSR, BAIAP2L2, BLTP3B, FGD6,
PIK3AP1, FOXM1, MAP7D1, ANKRD13D, PRRT4, SNIP1, MAP3K11, CTNND1, MEX3D, ZBTB48, MZT2B, GTF2I, TRA2A, HECA, KANK3, UBE4B, ARHGAP4, SOX15, CCM2, ANKRD54, GLI3, RHBDD2, MARVELD2, SYNE1, PARVB,
CARMIL2, PAK4, BCL7C, MLLT10, HPS3, FBRS, BCL9L, EPS15L1, LEMD2, EIF3F, MTX1, TMC8, MMP14, HIC1, JMJD1C, CDR2L, GLI1, POMT2, BCAS3, ATXN2, NEK1, CEP170B, CLSPN, CEP135, HJURP,
MED9, TRMO, ANKRD34A, CRYBG3, SRCIN1, KIF13B, MYOM2, CREBZF, NCOR1, HSPA12B, CASKIN1, ASCL2, PRR14, NHSL1, CNTLN, ERMP1, CTR9, SZT2, PPFIA3, CPEB4, IRS2, TNRC6B, NKX2-2, GSE1, SMAD3,
RADIL, MAP3K21, BSN, TUBGCP6, ZC3H13, MISP3, CPNE5, NCOA5, RIPOR1, HELZ2, ZNF414, WIPF1, FOXL2, SYNPO2, CRAMP1, ATP11B, ARHGEF1, ASMTL, MAPT, HLX, PALLD, TSHZ2, USP6NL, SH3PXD2B, NAV1,
ATN1, SHARPIN, ZNF318, TRIM28, DLG5, KDF1, CIRSR, ZKSCAN4, PHF10, RNPS1, TRIOBP, PDS5B, USP2, SRSF2, MVB12B, PEAK1, NCOR2, EPS8L2, MEX3A, SARAF, RBMXL1, HIF1A, PPFIA1, MPHOSPH9, TNS2,
KHNYN, ITCH, SELENON, NACA, DROSHA, HNRNPU, E2F8, TCF20, THRAP3, ZDHHC8, CLDN2, UHRF1, CDC20, TSPOAP1, ZMYM3, PTPRU, CIT, PRKAA1, PLEKHA6, GRAMD1B, C2CD4C, MLXIP, SORBS2, FGD1, AXIN1,
SCNN1A, SRSF1, MGA, HIVEP1, MAP2, ARID4A, SHOX2, ZDHHC18, GAB1, SRCAP, TACC2, ADRB1, TNKS, NEDD9, PHF23, OPHN1, ELMO1, SYDE2, GPR162, PRDM2, PKP4, SETD1A, ZFC3H1, PROSER3, BRPF3,
DONSON, PPP1R3F, WTIP, SUPT5H, CDC42BPB, NCOA2, CEP350, MAST2, BBC3, ZSWIM8, ANKLE2, SH3BP4, RBM39, TRA2B, KIFC3, RAB44, ZNF575, PER1, PHLPP1, CDK13, GFI1, SHANK2, SCNM1, PERM1, DICER1,
PLEKHG2, PPP1R1A, TPR, DDX20, CWC22, LURAP1, NFATC4, TMPRSS13, RIMBP2, AKNA, HELZ, FLNA, YTHDC2, WRNIP1, FAM193A, RLIM, SLTM, LHX2, DPYSL3, NFATC3, CHAMP1, RAD9A, ASCC2, SP110, KIT,
UCKL1, DDHD1, PHF6, APC, DGKZ, SHROOM1, HP1BP3, PPP1R13L, HAPSTR1, DCAF10, UBA6, LMOD2, SIPA1L3, ZFPL1, MACF1, C2CD3, NPHP4, ULK1, SVIL, ZYX, TNRC18, SPEN, BICRA, NUP133, KALRN,
BAZ2A, BET1L, DDI2, ZNF48, CCDC97, CCT4, RIC8A, RAB11FIP5, MYO9B, CLASP2, ARID1A, CCDC9, PEG10, FOXD2, SOX18, BACH2, SAMD14, ARHGAP45, CDK7, PDZD2, FILIP1, NOP9, DCX, TCOF1, LARP6,
SRRM2, BCL11A, LMNB2, VASN, HIVEP3, CCDC137, DST, ARID1B, NAA80, KIAA1217, REV3L, BICC1, TRIM29, MAP3K1, THEMIS, DDX23, DTNA, CREBBP, PAK6, PTPN23, TLK2, WDFY4, MPRIP, RANBP2, CCDC88C,
PPP1R9B, ILDR1, MYC, MECP2, JAG2, SACK1B, LSM11, TCF4, ZC3H12A, RANBP9, ANKRD12, ZNF174, ZFPM1, SAPCD2, AKAP6, MAP2K1, ATP2C1, SMARCC2, ZEB1, KCTD14, MIA3, CEP89, ARHGAP31, MICALL2, MTUS2,
MDC1, LARP4B, FBXO42, DRD4, RAB4A, SH2D3C, AMOT, PRR12, FBXO46, KIF26A, KMT2D, CDK12, PAXX, TRIP10, SLF2, MED13, NDUFV3, POLR1F, OBSCN, SPATA2L, MARK1, BOP1, ZNF638, BICRAL, YAP1,
CHAF1B, OTULINL, MYRF, APC2, SYN2, LCORL, FOXO1, NCF1, ASH1L, PIMREG, NBR1, DBP, PML, TXNRD3, CHERP, DTNB, SCAP, BIN2, TNK2, ERF, MPLKIP, CACNA1H, CLASRP, GPATCH8, PROX1,
WEE1, ZBTB7C, EVPL, NCKAP5L, EP400, RAB3IL1, ATAD2B, NUP42, EZHIP, ZNF592, LIG1, NOS2, CCDC86, SGPP1, DCP1A, DUSP28, DCP1B, RBL1, PPP1R3D, INO80C, HMBOX1, GSS, SLAIN2, USP20, NFATC1,
PI4K2A, MAP1B, DCLK1, CLINT1, TELO2, BIK, DNAJC1, TLCD2, SIPA1L2, KMT2A, AKIRIN1, SYNPO2L, CDK5R2, MISP, FOXK1, TCEA3, ZNF750, SMG7, TNS1, ZC3H3, LARP1B, KIFC2, SYNPO, HSD17B4, MICAL3,
PTPN18, SOWAHB, BRF2, CD2AP, FAM117A, VPS37D, USP24, SOS1
